Kinase: HIPK1 (homeodomain interacting protein kinase 1)
Species: Homo sapiens
Database: KEA3, STRING library
Content: functional partners from STRING

Associated proteins (745):
A1BG-AS1, A2M, AAK1, ACTA1, ACTA2, ACTB, ACTBL2, ACTC1, ACTG1, ACTG2, ACTL10, ACTL7A, ACTL7B, ACTL8, ACTL9, ACTN1, ACTN2, ACTN3, ACTN4, ACTR10, ACTR1A, ACTR1B, ACTRT1, ACTRT2, ACTRT3,
ACVRL1, ADAD1, ADAMTS6, ADAT2, ADCK2, ADORA3, AGL, AGMAT, AHI1, AIDA, ALAS1, ALAS2, AMBRA1, ANK1, ANK2, ANK3, ANKAR, ANKDD1A, ANKDD1B, ANKEF1, ANKHD1, ANKLE1, ANKRD27, ANKRD37, ANKRD44,
ANKRD53, ANKRD60, ANKRD61, ANKRD65, ANP32A, ANP32D, ANXA1, ANXA10, ANXA11, ANXA13, ANXA2, ANXA3, ANXA4, ANXA5, ANXA6, ANXA7, ANXA8, ANXA8L1, ANXA9, AR, ARAF, ARF1, ARF3, ARF4, ARF5,
ARF6, ARFGEF1, ARFGEF2, ARHGAP19, ARHGAP29, ARHGAP45, ARL11, ARL14, ARL17A, ARL17B, ARL4A, ARL4C, ARL4D, ARL5A, ARL5B, ARL5C, ARL6, ARL9, ASB10, ASB18, ASB7, ASS1, ATAD2, ATAD2B, ATF1,
ATP13A1, ATP13A2, ATRX, ATXN7L1, AXIN1, AXIN2, BBOX1, BBX, BCKDK, BCL2, BMP2K, BOLL, BRSK1, BRSK2, BTRC, C2CD3, CABIN1, CALM1, CALM3, CAMKK1, CAND1, CAND2, CBX1, CBX4, CCM2L,
CCND2, CCND3, CDC14A, CDC14B, CDC37, CDC37L1, CDC42, CDC42BPA, CDKN1B, CDKN3, CENPE, CEP120, CEP55, CFAP52, CHEK2, CHN1, CHN2, CHRNA2, CHRNA3, CHRNA4, CHRNA6, CHRNB2, CHRNB4, CIRBP, CITED4,
CLK2, CLSTN2, CNBD2, CNOT1, CNOT2, CNOT3, CNOT6, CNOT7, CNOT8, CNOT9, CNTLN, COG5, CSDE1, CSNK1D, CSNK1E, CSNK2B, CSTF2, CSTF2T, CTBP1, CTBP2, CTCF, CTCFL, CTNNB1, CTSB, CUL3,
DAB2IP, DACT1, DAXX, DAZL, DCAF10, DCAF11, DCAF7, DCLRE1B, DDB1, DDX54, DENND2C, DGKE, DNAJC6, DUSP1, DUSP10, DUSP12, DUSP13B, DUSP14, DUSP15, DUSP16, DUSP18, DUSP19, DUSP2, DUSP21, DUSP22,
DUSP23, DUSP26, DUSP28, DUSP29, DUSP3, DUSP4, DUSP5, DUSP6, DUSP7, DUSP8, DUSP9, DVL3, DYRK1A, EEF1G, EEF2, EFL1, EFTUD2, EHBP1, EHBP1L1, EIF4B, EIF4G1, EIF4G2, EIF4G3, EIF4H, EMSY,
ENO2, EP300, EPM2A, ERN1, ERN2, ESPN, FADD, FAF1, FAM20C, FASTK, FBXO42, FBXO8, FBXW11, FGA, FGG, FGGY, FHL3, FMN1, FOXO3, FOXP3, FRY, FRYL, FZD1, FZD2, FZD5,
FZD7, FZD8, GAK, GAPVD1, GAS7, GATA1, GATA4, GBE1, GET1, GFM1, GIPC3, GK, GK2, GK5, GMIP, GPR34, GPR83, GPR84, GPSM2, GRID2IP, GRWD1, GSK3A, GSK3B, GTPBP4, GYS1,
GYS2, HACE1, HAX1, HES2, HIP1, HIP1R, HIPK3, HIPK4, HM13, HMBOX1, HNRNPA0, HNRNPA1, HNRNPA1L2, HNRNPA2B1, HNRNPA3, HNRNPAB, HNRNPC, HNRNPCL1, HNRNPCL2, HNRNPD, HNRNPDL, HNRNPM, HOXD4, HRAS, HSD17B14,
HSF1, HSF2, HSF4, HSFX1, HSFX2, HSPA12A, IDH1, IDH2, IFI35, IGBP1, IKZF3, INO80, INPP5D, IP6K1, IP6K2, IP6K3, IPMK, ITM2A, ITPKA, JAZF1, JUN, KAT6A, KATNA1, KATNAL1, KATNAL2,
KDM5A, KHDRBS3, KIAA1549L, KIF3B, KLF1, KLHDC1, KLHDC10, KLHDC2, KLHDC9, KLHL10, KMT2A, KMT2C, KRAS, KRT6A, LATS1, LATS2, LEF1, LEKR1, LEMD3, LFNG, LINS1, LRRK2, LZTS2, MAP3K1, MAP3K14,
MAP3K19, MAP3K2, MAP3K3, MAP3K5, MAP3K7, MAPK1, MAPK11, MAPK12, MAPK13, MAPK14, MAPK3, MAPK7, MAST1, MBP, MCM5, MDM2, MED13L, MEF2A, MEF2B, MEF2C, MEF2D, MEX3D, MFNG, MGAT3, MKKS,
MON2, MOS, MYBL2, MYEF2, MYO9A, MYO9B, NAV2, NAV3, NCAPH2, NCCRP1, NEB, NEFM, NFAT5, NFYB, NHS, NIPBL, NKX1-2, NKX2-5, NLK, NOL4L, NOTCH1, NPPA, NRAS, NRBP1, NUDT1,
NUDT10, NUDT11, NUP107, NUP37, OLFM2, OLFM3, OLFM4, P2RY12, PAAF1, PAGE4, PAIP1, PAN3, PARK7, PARVG, PASK, PCMT1, PCSK5, PDCD6IP, PDK1, PDK2, PDK3, PDK4, PDPK1, PDS5B, PIAS1,
PIAS2, PIAS3, PIDD1, PIF1, PKM, PKMYT1, PLBD1, PLK1, PLK2, PLK3, PLK4, PLK5, PLRG1, PLS1, PML, POLR2I, POLR3D, POTEB2, POTEC, POTED, POTEE, POTEF, POTEG, POTEH, POTEI,
POTEJ, POTEM, POU4F1, POU4F2, POU4F3, PPP1CA, PPP1CB, PPP1CC, PPP2CA, PPP2CB, PPP3CA, PPP3CB, PPP3CC, PPP4C, PPP5C, PPP5D1P, PPP6C, PRKAB1, PRKAB2, PRKACA, PRKACB, PRKACG, PRKAG1, PRKAG2, PRKAG3,
PRKAR1A, PRKAR1B, PRKAR2A, PRKAR2B, PRKG2, PRKX, PRMT5, PRPF6, PRPF8, PRRC2C, PSMC1, PSMC2, PSMC5, PSMD11, PTEN, PTPDC1, PTPN1, PTPN11, PTPN12, PTPN18, PTPN2, PTPN20, PTPN22, PTPN23, PTPN5,
PTPN7, PTPRD, PTPRF, PTPRG, PTPRR, PTPRZ1, PUM2, PXN, RABEPK, RABGEF1, RAC1, RAC2, RAC3, RALY, RALYL, RANGAP1, RAP1A, RAP1B, RASAL2, RASSF3, RASSF5, RAVER1, RBBP4, RBBP7, RBM15,
RBM15B, RBM23, RBM25, RBM3, RBM34, RBM39, RC3H2, RCAN1, RCAN2, RCAN3, RFNG, RHOA, RHOB, RHOC, RHOU, RHPN1, RHPN2, RIPK4, RNASEL, RND2, RNF4, RPS25, RPS6KB1, RPS6KB2, RPTOR,
RRAS2, RTP4, RUNX1, SDR42E1, SENP1, SENP2, SENP3, SENP5, SETD2, SETD5, SFN, SGK1, SGK2, SGK3, SHPK, SIAH1, SIAH2, SIN3A, SIRT1, SIRT2, SIRT3, SIRT5, SIRT6, SIRT7, SKOR1,
SKOR2, SLC15A4, SLC2A10, SLC2A12, SLC2A13, SLC2A6, SLC2A8, SLC35E3, SLC39A6, SLF1, SLIRP, SMARCA2, SMARCA4, SMG1, SNRNP35, SNRNP70, SOS1, SOS2, SPEN, SRF, SRPK1, SRPK2, SRPK3, SRRM1, SRSF1,
SRSF10, SRSF12, SRSF3, SRSF4, SRSF5, SRSF6, SRSF7, SRSF9, SSH1, SSH2, SSH3, ST8SIA3, STK32A, STK32B, STK32C, STK35, STK38, STK38L, STYX, STYXL1, STYXL2, SUMO1, SUMO2, SUMO3, SUMO4,
SYNJ1, SYNJ2, TAB2, TAB3, TBC1D15, TBC1D17, TBC1D21, TBC1D25, TBX6, TCF7, TCF7L1, TCF7L2, TDG, TFEC, TGFB1I1, TGFBR1, TIA1, TIAL1, TLE1, TLE3, TLE4, TLE5, TMEM119, TMEM64, TNKS,
TNKS2, TNNT1, TNS1, TNS2, TNS3, TNS4, TOPORS, TP53, TPK1, TPM1, TPM2, TPM3, TPM4, TPR, TPTE, TPTE2, TRA2A, TRA2B, TREH, TRIAP1, TRIM23, TRIP12, TRNAU1AP, TRRAP, TTYH3,
TUBA1A, TUBA1B, TUBA1C, TUBA3C, TUBA3D, TUBA3E, TUBA4A, TUBB, TUBB1, TUBB2A, TUBB2B, TUBB4A, TUBB4B, TUBB6, TUBB8, TUBB8B, TUBE1, TULP3, TXK, TXN, UBE2I, UBE4A, UBR3, UFSP2, UQCRC2,
USP16, USP18, USP24, USP25, USP28, USP34, USP40, USP41P, USP47, USP48, USP7, USP9X, VPS39, VWA7, WDR13, WDR27, WDR38, WDR49, WDR5, WDR59, WDR5B, WDR73, WDR88, WDR90, WEE1,
WEE2, WIPF3, WNT1, WNT11, WSB1, WSB2, WWOX, YAP1, YWHAB, YWHAE, YWHAG, YWHAH, YWHAQ, YWHAZ, ZBED1, ZBED6, ZCRB1, ZKSCAN5, ZNF618, ZNF800
